# Biofilm iModulon

Organism: Escherichia coli K-12 MG1655
Source: iModulonDB, dataset precise1k
Method: independent component analysis of an RNA expression compendium
Expression variance explained: 0.24%

Member genes:
- ycgZ (b1164): putative two-component system connector protein YcgZ [Function unknown]
- ymgA (b1165): putative two-component system connector protein YmgA [Function unknown]
- ariR (b1166): regulator of acid resistance, influenced by indole [Transcription]
- ymgC (b1167): protein YmgC
- pdeG (b1168): putative c-di-GMP phosphodiesterase PdeG [Signal transduction mechanisms]

Regulator: RpoS and ppGpp and BluR and MarA
Function: Biofilm formation, acid resistance, cold shock response
Category: Uncharacterized
Overlap with the known regulon: precision 80%, recall 100%
